15466190-Table1
Homo sapiens, Harmonizome dataset GeneSigDB Published Gene Signatures

Study: PMID:15466190
Link: http://genesigdb.org/genesigdb/signaturedetail.jsp?signatureId=15466190-Table1
Set type: PubMedID
Association: gene-PubMedID associations by PubMedID of publication reporting gene signature
Measurement: association by data aggregation

Genes (58):
AFAP1L1, ALDH1A3, ASAP1, ASNS, C2orf69, CALD1, CALU, CCN2, COL5A2, CTSC, DNER, DUSP6, EFEMP1, EIF5A2, ELK3, ETS1, FAM167A, FOXD1, FRMD6, GNA13, HDHD5, HMGB1, IL13RA1, KHDRBS1, KRT19,
LIPG, LRR1, MGME1, MMP14, MTHFD1L, NOP58, NRK, NSFL1C, NUCKS1, PALM2AKAP2, PCDHGA1, PCDHGA11, PCDHGA3, PCDHGC3, PDE10A, PLOD2, PLTP, PPP6R3, PRSS23, PRXL2A, PTPRO, RASA3, RBBP4, RRM2, SASH1,
SERPINB2, SHISA2, SPIN1, SSR3, TBX3, TOX2, UBASH3B, ZRANB1
